mmu-miR-294-3p
Mus musculus, RegNetwork

Targets (793):
Zdhhc9, Pdk4, Cnot6l, Mex3a, Akap6, Hnrnpf, E2f2, Pik3r3, Scrt2, Sertad2, Prr14l, Scml2, Wdr37, Mycn, Mef2a, Mxd3, Dlgap4, Slc25a27, Ppfia2, Marchf11, Sass6, Il6st, Tmem65, Fyco1, Pfn2,
Uevld, Adamts18, Zfpm2, Snx12, Itgb8, Slc40a1, Tmtc1, Ptprd, Bcl2, Mnt, Cdc27, Ube2q2, Rab22a, Rtn4, Prss44, Lrp4, Trp53inp1, Crot, Tor1b, Rab12, Brms1l, Atg7, Med12l, Wac, Pdcd1,
Zfp362, Jazf1, Rhod, Lefty1, Abca1, Tshz3, Myt1l, Arhgef17, Phlpp2, Cdkn1a, Bclaf1, Arl4a, Eri1, Tesk2, Afg1l, Ttc9, Eif4e2, Pcdhac2, Etv1, Rnf6, Fam168a, Trp53inp2, Ppp2r2a, Derl2, Mysm1,
Clip4, Upp2, Nfib, Usp45, Camk2n1, Trhde, Acbd5, Eppin, Cdca7, Ccnd2, BC013529, Coro1c, Tiparp, Fam219b, Otud4, Spop, Dctn4, Fam117b, Zfp711, Rassf2, Sparcl1, Ino80, Abhd3, Vldlr, Camta1,
Pdgfd, Plekhm1, Rps6ka1, Ypel2, Tmod2, Hddc3, Smad2, Slc4a7, Ifng, Slc2a4, Tox3, Kmt5b, Rsf1, Rnf216, Rnf20, Ptprj, Npas3, Celf2, Trir, Pafah1b1, Rtn1, Ralgps1, Gtf2h5, Nfia, Rpia,
Ube2j1, BC049635, Scn8a, Kcna1, Snx27, Alx4, Elavl1, Znfx1, Irak4, Zfp518a, Irf2, Ubr5, Zbtb4, Trim66, Zfp800, Tle4, Vsx1, Pip5kl1, Necap1, Hsd3b5, Mga, Flt1, Fgf16, Naa20, Frmd4a,
Klf6, Olig2, Dnaja2, Mecp2, Vegfa, 6030458C11Rik, Arih1, Arhgef4, Rlim, Det1, Galnt1, Zbtb7a, Zfp91, Anapc16, Irf2bp2, Ss18l1, Pus3, Fam117a, Fbxo10, Taf12, Efnb2, Pten, Slc49a4, Pak3, Stim1,
Dpp8, Rb1cc1, Bend5, Atp2c1, Epha2, Sirt7, Osbpl5, Rsrc2, Itfg1, Ezh1, Zfp385a, Clock, Ip6k1, Mpc1, Itsn2, Cirbp, Atp2b2, Ppp1r3b, Bcl11a, Ash1l, Mapk9, Slc16a12, Mbnl2, Zfp668, Glod4,
Stk38, Sez6l, Ubfd1, Nsd3, Neo1, Reep3, St8sia2, Sash1, Rbsn, Nr2f2, Myo10, Bcl2a1a, Nol7, Uchl1, Cdk2, Prdm4, Palld, Rasl10a, Phip, Zic3, Sh3tc2, Ddah2, Nufip2, Snx5, Tmub2,
Rab11fip1, Eif5a2, Rapgefl1, Syap1, Dcp2, Cox8c, Mtmr3, Dner, Ublcp1, Scg5, Jpt1, Ncoa7, Ssh3, C87436, Rabep1, Elovl6, Cdh20, Maml1, Mal2, Sp1, Marchf8, Zkscan1, Rab8b, Mylk, Irf2bp1,
Cnn3, Qki, Rpp30, Slc6a9, Smdt1, Glce, Fmr1, Hif1an, Rragd, Srek1, Ccnd1, Wdr1, Plekha3, Nanos1, Phyhipl, Rora, Sar1b, Arhgef28, Igf2bp1, Slc20a1, Zfyve26, Caprin2, Bcl6, Polq, Tfg,
Rbl1, Sos1, Eloa, Skor1, Zfp704, Gphb5, Hs2st1, Vim, Tiam1, Cd200r4, Gabpb1, Dkk1, Dnajc27, Runx1, Ankrd17, Tgfbr2, Epc1, Phf2, Mknk2, Pgbd5, Sipa1l3, Nfya, Zbtb43, F3, Rsbn1l,
Ednrb, Pbx3, Pxylp1, Nhsl3, Slain2, Luc7l2, Zfp661, Alkbh5, Tcp11l2, Dgke, Golga1, Wdr11, BC037034, Hmbox1, Fgd5, C2cd2, Zmynd11, Cfl2, Cyb561d1, Fgf10, Usp24, Twf1, Ralgds, Ube2w, Dnaja3,
Rubcn, Rab11fip5, Capza1, Lclat1, 2510009E07Rik, Ubxn2b, Prrx1, Ccnj, Znrf3, Ankrd33b, Kmt2c, Pcdha9, Adam17, Taok2, Cxadr, Agap2, Hapstr1, Pkia, Mtus1, Ttc24, Atf6b, Wee1, Gda, Elk4, Ate1,
Ano6, Asb8, Zfp697, St8sia3, Plagl2, Cc2d1a, Fbxl4, Ddhd1, Bahd1, Steep1, Ssx2ip, Ankrd13b, Oga, Taf9b, Trps1, Ifi213, Nr2c2, Bcl2a1d, Erbin, Crk, Wfs1, Epc2, Lrit1, Grhl2, Arhgap24,
Tox, Tnrc6c, Set, Zfta, Prr16, Cdk19, Kdm5d, Med13l, Usp46, Lama3, Atp11c, Gpr158, Gpr63, Aff4, Ythdf3, Map3k14, Trp63, Armcx6, Kmt2a, Ocrl, Eif5b, Ostm1, Scn1a, Pdia6, Gpx7,
Dpp3, Prdm16, Nelfe, Rgl1, Mtf1, Tnc, Slc22a23, Hip1, Scn5a, Ptpn21, Srcin1, Bcl2a1b, Dync2i1, Svep1, Tanc2, Ift88, Tnks2, Ubl7, Rgs7bp, Smad6, Hlf, Fndc3a, Cpeb1, Kat6a, Tet2,
Dmtf1, Sall1, Fam220a, Zbtb18, Lmo3, Usp42, Tmem260, Neurod6, Fgd4, D830039M14Rik, Dazap2, Zbtb11, Dapk2, Pcdhac1, Ssr1, Crtc2, Mturn, Dcaf6, Sik1, Rab6a, Mink1, Eeig1, Spred2, Mapk10, Cavin3,
Txnip, Itsn1, Dpysl5, Setbp1, Sbno1, Cartpt, Drd1, Fam168b, Gdap1, Plekhg3, Peak1, Nsmce2, Foxf2, Lcorl, Foxj2, Sf3b1, Gm1587, Hbp1, Rock2, Eml6, Atxn1, Rgma, Wwtr1, Asf1b, Klhl18,
E2f7, Wnt9b, Map3k11, Rab5if, Mtmr4, Hic2, Tgfbrap1, Metap1, Mast4, E2f5, Fcho2, Fbxl3, Zfp68, Lmx1a, Pou6f1, Nol4, Rbl2, Hsd3b4, Aktip, Gpr146, Cadm2, Retreg3, Prdx3, Zbtb9, Ube3c,
Syde1, Neurod1, Qser1, Arid4b, Ormdl3, Cdhr3, Marchf5, Mcl1, Ing4, Foxj3, Pan3, Wdr45, Cybb, Pak5, Trim2, Xpr1, Tmem123, Cntln, Mfap3l, Pcdha10, Agtpbp1, Ccng2, Slc24a2, Kat2b, Zmpste24,
Pcca, Tapt1, Agr2, Ak2, Map2, Nr2c1, Fndc3b, Ppp3r1, Scn9a, Snx8, Rell1, Oxr1, Apbb2, Asap1, Frs2, P2rx4, Rnf150, Gprc5d, Dnah7a, Parp8, Pcdha12, Kdm3a, Hivep2, Gnal, Stk38l,
Lamp2, Clic4, Prkd1, Ryr2, Zfp512b, Mef2c, Polr3g, Reps2, Magi3, Tslp, Kdm2a, Arhgef7, Sdc1, Arnt2, Dcun1d1, Kdm1b, Rad23b, Malsu1, Rnase2a, Tusc2, Ikzf2, Dlgap1, Ube3a, Nfatc3, Dcaf7,
Ear6, Lypd6, Arel1, Lhx6, Mxi1, Ms4a4b, Clcn4, Rhoc, Unkl, Snx30, Dcaf8, Gpc6, Dhx40, Arhgef18, Fam13c, Lif, Elavl2, Unk, Kif3b, Rorb, Dyrk2, Fmo5, Ctdspl2, Bambi, Ino80d,
Eif4b, Lrp2, Gnb5, Zfp827, Nek9, Zfp957, Agfg2, Mbnl3, Rc3h2, Atad2, Bcl2l11, Ube2b, Skida1, Ank2, Tmem64, Fbxo11, Csrp2, Relb, Lefty2, Zbtb5, Kbtbd8, Calm1, Rgmb, Fbxo41, Tob2,
Ect2, Yod1, Nfat5, Tal1, Abca5, Prrc2c, Il25, Tnfaip1, Itgb4, Larp4, Ptchd1, Dlx6, Mkrn1, Pcdha11, Mier1, Opcml, Ppp1r9a, Ppp6c, Zdhhc17, Lrp8, Mrps25, Zbtb41, Mbd2, Zbtb37, Chmp4c,
Map1b, Zyg11b, Papola, Mllt6, Epb41, Pard3, Rpa2, Ltap1, Rabgap1, Inhbb, Smarcc2, Irf9, Srsf12, Hnrnpa2b1, Coro2b, Liph, Csnk1g1, Adam9, Tbc1d8b, Ube2r2, Suv39h1, Fyn, Ulk1, Smndc1, Atg14,
Mmp24, Ubn2, Napepld, Pak2, Rab11a, Esr1, Ankrd13c, Lats2, Trpv6, Josd1, Rasa2, Osbp2, Hnrnpul2, A230051N06Rik, Zc3h6, Asf1a, Mfn2, Prdm8, App, Zfp367, 4930519G04Rik, Map3k1, Lin52, Rhov, Mier3,
Zfx, Zfhx4, Snrk, Tfap4, Tcf20, Rbbp7, Iqsec1, Zbtb47, Enkd1, Bcl11b, Cacul1, Dennd5b, Qtman, Arl4c, Zbtb6, Rsbn1, Kpna2, Zfp46, Tet3, Olfm3, Tardbp, Map3k2, Msl1, Epha7, Ppargc1a,
Pank3, Col17a1, Paf1, Slc16a9, St3gal1, Trib1, Pip4k2c, Dstn, Uap1, Fgf15, Phf7, Lhx8, Kif26b, Epha5, Pramel25, Rictor, Phactr4, Dync1li2, Gigyf1, Cyfip2, Zbtb44, Crebrf, Osbpl8, Psmc6, Dusp2,
Myrf, Mmp23, Yae1d1, Aak1, Ankrd52, Ywhaz, Asxl2, Tmem38b, Hsph1, Capza2, Taok1, Nrarp, Rnf38, Acer3, Kremen1, Zfp608, Pip4k2a, Prrg1, Ints6, Zfp148, Phf6, Mims1, Rps6ka5, Arid4a, Agps,
Ubr3, Aebp2, Pfkp, Hnrnph3, Zcchc24, Ago1, Zdhhc8, Hycc2, Tnrc6b, Pax6, Shc4, Miso1, Kif1b, Stxbp5, Tram1, Btg1, Ddias, Icos
